# Primary Graft Dysfunction

Organism: Homo sapiens
Source: Comparative Toxicogenomics Database

Marker or mechanism genes (4):
- GATA2 (GATA binding protein 2): PMID 28569748
- SELP (selectin P): PMID 28569748
- SENP1 (SUMO specific peptidase 1): PMID 28569748
- VCAM1 (vascular cell adhesion molecule 1): PMID 28569748

Identifier: MESH:D055031
